microRNA set: GO0050691 regulation of defense response to virus by host
Species: Mus musculus
Database: miEAA, miRWalk GO mature

microRNAs (3):
- mmu-miR-19b-3p
- mmu-miR-26a-5p
- mmu-miR-301b-3p
